Organism: Mus musculus
Source: singleCellBase
Tissue: Vaginal tissue and spleen

Markers, PMID 31189952 (1):
Sdc1

Cell type: Plasma cells, Vaginal tissue and spleen
Papers: Migrant memory B cells secrete luminal antibody in the vagina
